Organism: Mus musculus
Source: Alliance of Genome Resources disease annotations
Evidence codes: IEA electronic annotation

Associated genes (1):
- Dgat1 (diacylglycerol O-acyltransferase 1): implicated via orthology, IEA based on DGAT1 (Hsa)

Disease: congenital diarrhea 7 with exudative enteropathy
A congenital diarrhea characterized by early-onset nonbloody watery diarrhea and unresponsiveness to soy-based or elemental formulas that has material basis in homozygous or compound heterozygous mutation in the DGAT1 gene on chromosome 8q24.
Identifier: DOID:0060778
Synonyms: congenital chronic diarrhea with exudative enteropathy; congenital chronic diarrhea with protein-losing enteropathy; congenital chronic diarrhoea with exudative enteropathy; congenital chronic diarrhoea with protein-losing enteropathy; congenital diarrhoea 7 with exudative enteropathy; DIAR7
Parent terms: is a autosomal recessive disease; is a congenital diarrhea; is a Infantile Diarrhea
